Gene list: MPT_DECREASED_INCIDENCE_OF_INDUCED_TUMORS
Species: Mus musculus
Database: MSigDB 2026.2.Mm, tumour phenotype ontology
Description: reduced frequency of tumor incidence induced by a carcinogen, mutagen or virus
Exact source: MP:0002053

Members (109):
Mki67, Tlr4, Cda, Il12b, Rprm, Muc4, Cd96, Mmp11, Cacfd1, Endov, Il6ra, Dnajc27, Retnlb, Ptp4a3, Pla2g4a, Ighg2c, Hras, Il23a, Cd34, Ephx1, Cdkn1b, Dek, Klk6, Plce1, Neu3,
Cd151, Ptger2, Cdkn2a, Lypd3, Zfp280c, Ptprj, H2-Ob, Usp4, Hipk1, Lrig2, Camk2g, Il6, Ct55, Ptger4, Ncapd2, Mir301, Arl6ip5, Gata6os, Ptgs2, a, Krt10, Tnik, Ccl2, Tiam1, Skil,
Chd1l, Tnfaip8l3, Cyp2c23, Dancr, Kdm4c, Fgf22, Mpg, Eif2s2, Dlat, Cyp1a2, Itgb1, Rnf128, Mif, Serpinb9b, Strap, Afp, Pgr, Cyp1b1, Foxn1, Ier3, Loxl2, Cops6, Myd88, Prdx1, Ccng1,
Ripk2, Cyp2e1, Agtr2, Trem1, Fzr1, Mir21a, Fxyd5, Trp53, Tnf, Mtdh, Ahrr, Pgc, Cdkn1a, Lonp1, Il1r1, Brca2, Cebpb, Terc, Ar, Pvr, Il10, Trim27, Mgat3, Hcst, Pik3ca,
Ralgds, Mmp19, Cdiptos, Spp1, Stag1, Tert, Ptger1, Zfp746, Mapkapk2
